Central memory T helper 1 cell, Blood
Homo sapiens, CellMarker 2.0

Papers: Expansion and activation of distinct central memory T lymphocyte subsets in complex regional pain syndrome. Journal of neuroinflammation 2019 (PMID 30885223)
Tissue: Blood
Condition: normal

Marker genes (5):
- CD3: experiment (PMID 30885223)
- CD45RO: experiment (PMID 30885223)
- CCR7 (C-C motif chemokine receptor 7): experiment (PMID 30885223)
- CD4 (CD4 molecule): experiment (PMID 30885223)
- TBX21 (T-box transcription factor 21): reported as T-bet; experiment (PMID 30885223)
